Phenotype: absent ciliary process
Species: Mus musculus
Database: Mouse Genome Informatics, Mammalian Phenotype annotations of single-gene genotypes
Description: absence or loss of any of the pigmented processes that radiate from the ciliary muscle and give attachments to ligaments supporting the lens of the eye; ciliary processes produce aqueous humor
Identifier: MP:0014165
Parent terms: is a abnormal ciliary process morphology

Genes whose perturbation gives this phenotype (3):
- Nectin3 (nectin cell adhesion molecule 3): Nectin3<tm1Ytk>/Nectin3<tm1Ytk> PMID:15728677
- Nectin1 (nectin cell adhesion molecule 1): Nectin1<tm1Ytk>/Nectin1<tm1Ytk> PMID:15728677
- Otx1 (orthodenticle homeobox 1): Otx1<tm3(OTX2)Asim>/Otx1<tm3(OTX2)Asim> PMID:10068635; Otx1<tm1Asim>/Otx1<tm1Asim> PMID:10068635
